Gene list: Myelodysplastic syndromes
Species: Homo sapiens
Database: Enrichr library Rare Diseases AutoRIF ARCHS4 Predictions
Set type: genes associated with a disease
Resource: https://amp.pharm.mssm.edu/geneshot/

Genes (200):
ABCA7, ABCC1, ACIN1, ACTR2, ADAM8, ADAR, ADCY7, ADGRE5, AKAP17A, AKNA, ANAPC2, ANXA11, AP5B1, APBB1IP, APH1A, ARAP1, ARHGAP27, ARHGAP30, ARHGAP4, ARHGAP45, ARHGEF1, ARHGEF18, ARHGEF2, ARRB2, ATP2A3,
ATXN2L, BCL3, CCDC71, CHPF2, CHST11, CLASRP, CLCN7, CMTR1, CNPY3, CORO1A, CRTC2, CSK, CSNK1G2, CTDSP1, CYBA, CYTH1, DCAF15, DENND4B, DIAPH1, DNM2, DOCK2, DOK3, EFHD2, EHBP1L1, ELF4,
ELL, EML3, FBRS, FERMT3, FLII, FMNL1, FURIN, GAK, GATAD2A, GMIP, GNAI2, GPSM3, GRK2, GRK6, GRN, HCK, HCLS1, HDAC7, HLA-A, HLA-B, HLA-E, HNRNPL, HNRNPUL1, IKZF1, IL17RA,
IL4R, ISY1-RAB43, KDM2A, KDM5C, KHNYN, KLF13, KLF16, LAPTM5, LCP1, LGALS9, LRCH4, LSP1, LYN, MAN2B1, MAP3K3, MAPKAPK2, MCL1, MGAT1, MOGS, MSN, MYH9, MYO1G, MYO9B, NADK, NBEAL2,
NCF4, NCKAP1L, NDOR1, NFKB2, NLRC5, NOP53, NOP9, NRROS, NUCB1, NUP210, OGFR, PACS1, PARP10, PARVG, PBX2, PHRF1, PIK3CD, PIK3R5, PKN1, PLCB2, PLEKHO2, PPM1M, PPP1R18, PPP6R1, PRKCD,
PRMT2IP, PTBP1, PTK2B, PTPN6, RAB35, RAPGEF1, RASAL3, RASGRP2, RASSF5, RAVER1, RELB, RELT, REXO1, RHOG, RIN3, RP11-488L18.4, RPS6KA1, SART1, SBNO2, SEPTIN9, SF1, SH3BP1, SHKBP1, SIPA1, SMAP2,
SPI1, SRRM2, STAT5A, STAT5B, STAT6, STK40, STXBP2, SUN2, SUPT6H, SYK, SZRD1, TAP1, TATDN2, TBC1D2B, TCIRG1, TEP1, TGFB1, THEMIS2, TLN1, TMC6, TMC8, TMEM127, TMEM259, TNFRSF14, TNFRSF1B,
TNIP1, TRABD, TRAPPC10, TRAPPC14, TRIM25, TTC7A, TYK2, U2AF2, UBTF, UNC13D, UNC93B1, UPF1, VASP, VSIR, WAS, WDR1, WDR81, WIPF1, XAB2, XPO6, ZDHHC5, ZNF592, ZNF710, ZNF865, ZYX
